Quetiapine
Homo sapiens, Enrichr library MAGMA Drugs and Diseases

Set type: genes mapped to variants associated with a trait
Resource: https://github.com/nybell/drugsets/tree/main/DATA/GENESETS

Genes (46):
- HTR1E (5-hydroxytryptamine receptor 1E)
- RABEP1 (rabaptin, RAB GTPase binding effector protein 1)
- ADRA1B (adrenoceptor alpha 1B)
- FAAH (fatty acid amide hydrolase)
- CNR1 (cannabinoid receptor 1)
- EIF2AK4 (eukaryotic translation initiation factor 2 alpha kinase 4)
- DRD1 (dopamine receptor D1)
- CHRM4 (cholinergic receptor muscarinic 4)
- DRD4 (dopamine receptor D4)
- EPM2A (EPM2A glucan phosphatase, laforin)
- HTR2C (5-hydroxytryptamine receptor 2C)
- CYP3A4 (cytochrome P450 family 3 subfamily A member 4)
- CHRM2 (cholinergic receptor muscarinic 2)
- CYP1A2 (cytochrome P450 family 1 subfamily A member 2)
- HTR1D (5-hydroxytryptamine receptor 1D)
- MC4R (melanocortin 4 receptor)
- GRIN2B (glutamate ionotropic receptor NMDA type subunit 2B)
- SLC6A4 (solute carrier family 6 member 4)
- HTR1F (5-hydroxytryptamine receptor 1F)
- HRH1 (histamine receptor H1)
- HTR1A (5-hydroxytryptamine receptor 1A)
- CYP2C19 (cytochrome P450 family 2 subfamily C member 19)
- HTR6 (5-hydroxytryptamine receptor 6)
- HTR2A (5-hydroxytryptamine receptor 2A)
- ADRA2B (adrenoceptor alpha 2B)
- DRD5 (dopamine receptor D5)
- DRD2 (dopamine receptor D2)
- COMT (catechol-O-methyltransferase)
- SH2B1 (SH2B adaptor protein 1)
- DRD3 (dopamine receptor D3)
- HTR7 (5-hydroxytryptamine receptor 7)
- CYP3A5 (cytochrome P450 family 3 subfamily A member 5)
- CYP2D6 (cytochrome P450 family 2 subfamily D member 6 (gene/pseudogene))
- HTR3A (5-hydroxytryptamine receptor 3A)
- HTR2B (5-hydroxytryptamine receptor 2B)
- ADRA2A (adrenoceptor alpha 2A)
- ADRA1A (adrenoceptor alpha 1A)
- CHRM5 (cholinergic receptor muscarinic 5)
- CHRM3 (cholinergic receptor muscarinic 3)
- PDE4D (phosphodiesterase 4D)
- ADRA1D (adrenoceptor alpha 1D)
- RGS4 (regulator of G protein signaling 4)
- CHRM1 (cholinergic receptor muscarinic 1)
- HTR1B (5-hydroxytryptamine receptor 1B)
- ADRA2C (adrenoceptor alpha 2C)
- SLC6A2 (solute carrier family 6 member 2)
